# mmu-miR-328-3p

Organism: Mus musculus
Source: RegNetwork

Targets (305):
Gpm6a, Men1, Arid4b, Csnk1g1, Ubfd1, Zfp777, Tfap4, Mtcp1, Zfp423, Rassf1, Tmem88, Rbfox1, Sec24c, Wipf2, Zfhx2, Stac3, Ptrh1, Hap1, Plxnb3, Taf1c, Fzd7, Tcf7l2, Stra8, Dagla, Grin2b,
Nlk, Agap3, Celf2, Mta3, Usp5, Psd, H2ax, Clptm1, Zfp46, Edaradd, Barx1, Hrh2, Cers4, Gm2a, Mip, Eif4e2, Slc38a7, Col26a1, Nr1h2, Mthfr, Tesk2, Esco1, AI118078, Prdm4, Nr3c1,
Ttn, Tk2, Coro2b, Plekho2, Jun, Ost4, Sema3f, Kremen1, Itga5, Dock3, Pim1, Mag, Tmem260, Rlf, Lmcd1, Hpcal4, Apln, Zfp831, Rad23b, Usp19, Qtman, Mecp2, Pxn, Tppp3, Cib1,
Add2, Ptpa, Ap1s1, Pld3, Cemip, Nobox, Zfp646, Rab3c, Tmem25, BC055111, Sertad2, Slc27a4, Tox4, Aldoc, Kat6b, Popdc1, Inpp4b, Pbx1, Ptpn9, Lmod1, Lgr4, Adgrb2, BC089491, Cyc1, 1810055G02Rik,
Mmp14, Limk1, Tmem208, Pitx3, Adissp, Map3k9, Ptk7, Jade2, Dpagt1, AA960436, Septin3, Klc1, Ttyh3, Phc2, Cnot2, Lim2, Chd3, Lsm14b, Gnb2, Supt6, Yipf2, Plcb1, Ankrd52, Cimip2b, Cd34,
Nexn, Cenpo, Zfp704, Ube2z, Loxl3, Mix23, Ip6k1, Ebf3, Mark2, Fgfr1, Mc1r, Hmgxb3, Shisa5, Agpat1, Cux2, Dok2, BC125332, Mid1ip1, H13, Ptprf, Scn2b, Grik5, AI661453, Stmn4, Slc32a1,
Gm11992, Nol4l, Dmwd, Slc2a1, Unc79, Krt79, St3gal3, Crtc2, Usp37, Izumo1, Cyp46a1, Agap2, Pten, Bacc1, Prdm16, Map7d1, Vsig4, Gda, Ebp, Pak4, Aqp1, Noazfp, Gpt, Slc7a7, Dab2ip,
Stat6, Cdc25a, Dexi, Dync1i1, Klhdc8b, Cxcr3, Fam131a, Acp7, Igf1r, Gprc5c, Camkv, Vrtn, Prex1, Kcnc1, Lsm2, Edc4, Kdf1, Plac1, Nfasc, H4c9, Nrp2, Calu, Esrp1, Fbxo44, Celsr2,
Etv6, Tbkbp1, Psme3, Blvrb, Ptpn1, Tmem127, Vcf1, Tssk2, Fgf16, Slc22a17, Ulk2, Sp1, Barhl2, Fkbp10, Kcna7, Ctif, Pde2a, Fshr, Nsd1, Rab43, Ccl22, Pik3r1, Wdtc1, Ccdc22, Acin1,
Grm3, Arhgap17, Bace1, Has1, Gsk3a, Ranbp10, Map3k11, Sema4c, Slitrk3, Chtf8, Slc39a5, Man1c1, Ercc6l, Phf23, Zbtb4, Crk, Rsbn1l, Snrk, Clip1, Strip1, Zswim8, Mbnl3, Cd247, Samd4b, Slc36a2,
Pkdrej, Brsk1, Zfp219, Ank1, Ywhaz, Tle1, Npas4, Cdipt, Gch1, Sfxn2, Asap1, Osgin1, Tmc1, Trp53, Pigu, Ephb3, Tcf23, Shank3, Mmp24, Peli3, Heyl, Grin1, Ccl4, Specc1l, Shkbp1,
2510039O18Rik, Bace2, 1810009A15Rik, Barhl1, Liph, Dnajc7, Mgat5, Arl4c, Kcp, Lypla2, Esrra, Eif4ebp3, Ankzf1, Gmeb1, Enkd1, Rnf169, Nf2, Vav1, Sbf1, Plpp2, Hoxb8, Szrd1, Sox11, Celf3, Plce1,
Cxcl12, Stxbp5l, Ppp5c, Trafd1, Chst7
